small intestine
Mus musculus, TISSUES (Jensen lab), knowledge channel; confidence from 1 to 5

The part of the intestine that lies between the stomach and colon, consists of duodenum, jejunum, and ileum, secretes digestive enzymes, and is the chief site of the absorption of digested nutrients. The proximal portion of the intestine.

Identifier: BTO:0000651
Parent terms: part of intestine
Child terms with annotated genes: ileum (1); small intestine mucosa (1)
Aspect: BrendaTissueOBO

Genes annotated directly: confidence 4, UniProtKB-RC (31):
- Tmsb10b (thymosin beta 10b)
- Arl6ip5 (ADP-ribosylation factor-like 6 interacting protein 5)
- Uhrf1 (ubiquitin-like, containing PHD and RING finger domains, 1)
- Reep3 (receptor accessory protein 3)
- Atp5mg (ATP synthase membrane subunit g)
- Gnpnat1 (glucosamine-phosphate N-acetyltransferase 1)
- Ufm1 (ubiquitin-fold modifier 1)
- Rpl37 (ribosomal protein L37)
- Srprb (signal recognition particle receptor, B subunit)
- Npc2 (NPC intracellular cholesterol transporter 2)
- Arpc5 (actin related protein 2/3 complex, subunit 5)
- Fcgrt (Fc fragment of IgG receptor and transporter)
- Mknk2 (MAP kinase-interacting serine/threonine kinase 2)
- Mydgf (myeloid derived growth factor)
- Syap1 (synapse associated protein 1)
- Sumo3 (small ubiquitin-like modifier 3)
- Tmsb10 (thymosin beta 10)
- Kdm5c (lysine demethylase 5C)
- Mtch2 (mitochondrial carrier 2)
- Tmem68 (transmembrane protein 68)
- Slc25a46 (solute carrier family 25, member 46)
- Tomm22 (translocase of outer mitochondrial membrane 22)
- Cdx2 (caudal type homeobox 2)
- Reg3b (regenerating islet-derived 3 beta)
- Mrpl24 (mitochondrial ribosomal protein L24)
- Eif1ad (eukaryotic translation initiation factor 1A domain containing)
- Mttp (microsomal triglyceride transfer protein)
- Nherf2 (NHERF family PDZ scaffold protein 2)
- Apobec1 (apolipoprotein B mRNA editing enzyme, catalytic polypeptide 1)
- Rab5a (RAB5A, member RAS oncogene family)
- Etfa (electron transferring flavoprotein, alpha polypeptide)

Further genes annotated to more specific terms (2):
Cdc42ep4, Gpa33
